Organism: Drosophila melanogaster
Source: Alliance of Genome Resources curated wild-type expression

Genes expressed here (3):
- crb (crumbs): (adult stage, protein expression) PMID:28306104
- dsx (doublesex): (adult stage, in situ reporter) PMID:24991959
- fru (fruitless): (adult stage, in situ reporter) PMID:15211467

Structure: testicular duct
Duct connecting the testis and the seminal vesicles in the adult male genitalia. It is 80 micrometers long and 23 micrometers in diameter, making a single spiral turn. It has a narrow lumen, surrounded by a thick epithelium containing small, closely spaced nuclei. It is covered in an inner sheath and an outer pigment sheath, as in the seminal vesicles.
Identifier: FBbt:00004957
Synonyms: vas efferens
Parent terms: is a male-specific anatomical entity; is a duct; part of male reproductive system
